Cell type: Effector CD8+ T cell, Skin, Head And Neck Squamous Cell Carcinoma
Species: Homo sapiens
Database: CellMarker 2.0
Cell Ontology: CL:0001050
Papers: PD-L1 and ICOSL discriminate human Secretory and Helper dendritic cells in cancer, allergy and autoimmunity. Nature communications 2022 (PMID 35418195)
Tissue: Skin
Condition: Head And Neck Squamous Cell Carcinoma

Marker genes (3):
- CD3: experiment (PMID 35418195)
- CD45RA: experiment (PMID 35418195)
- CD8A (CD8 subunit alpha): reported as CD8; experiment (PMID 35418195)
